sperm head-tail coupling apparatus
Gallus gallus, Gene Ontology annotations

A centrosome-based structure consisting of two cylindrical microtubule-based centrioles and associated components which anchors the flagellum to the sperm head.

Identifier: GO:0120212
Synonyms: head-tail coupling apparatus
Parent terms: is a cellular anatomical structure
Aspect: cellular component
Evidence codes: IBA biological aspect of ancestor; IEA electronic annotation

Genes annotated directly (3):
- CEP112 (centrosomal protein 112): is active in, IEA
- SPATA6 (spermatogenesis associated 6): is active in, IBA | located in, IEA
- CNTLN (centlein, centrosomal protein): is active in, IEA

Genes annotated directly: located in, IEA (8):
- CAPZB (capping actin protein of muscle Z-line beta subunit)
- CCDC146 (coiled-coil domain containing 146)
- CCDC34 (coiled-coil domain containing 34)
- CEP128 (centrosomal protein 128)
- CFAP221 (cilia and flagella associated protein 221)
- DNAJB13 (DnaJ heat shock protein family (Hsp40) member B13)
- PRKAR1A (protein kinase cAMP-dependent type I regulatory subunit alpha)
- TEKT2 (tektin 2)
